Disease: microcephaly
Species: Homo sapiens
Database: Alliance of Genome Resources disease annotations
Description: A congenital nervous system abnormality that is characterized by a significantly smaller than normal head in infants.
Identifier: DOID:10907
Synonyms: Congenital microcephaly; Microcephalies; microcephalus; microencephaly; Severe Congenital Microcephalies; Severe Congenital Microcephaly
Parent terms: is a congenital nervous system abnormality; is a Malformations of Cortical Development, Group I; is a Craniofacial Abnormalities
Child terms with annotated genes: pseudo-TORCH syndrome 1 (1); PHGDH deficiency (1); PSAT deficiency (1); neurodevelopmental disorder with microcephaly, absent speech, and hypotonia (1); Warburg micro syndrome (4); porencephaly (2); microcephaly with or without chorioretinopathy, lymphedema, or mental retardation (1); Feingold syndrome (1); Mowat-Wilson syndrome (1); MEHMO syndrome (2); syndromic X-linked intellectual disability Najm type (8); Christianson syndrome (1); severe combined immunodeficiency 124 (1); Seckel syndrome 1 (1); Seckel syndrome 4 (1); Seckel syndrome 2 (1); Arboleda-Tham syndrome (1); primary microcephaly (35); Zaki syndrome (1); spastic tetraplegia, thin corpus callosum, and progressive microcephaly (1); neurodevelopmental disorder with microcephaly, ataxia, and seizures (1); Li-Takada-Miyake syndrome (1); neurodevelopmental disorder with ataxia and brain abnormalities (1); neurodevelopmental disorder with dysmorphic facies, brain anomalies, and seizures (1); microcephaly, epilepsy, and diabetes syndrome (2); neurodevelopmental disorder with microcephaly, cortical malformations, and spasticity (1); Neu-Laxova syndrome 1 (1); mandibulofacial dysostosis, Guion-Almeida type (1); microcephaly, seizures, and developmental delay (1); spondyloepimetaphyseal dysplasia, Genevieve-type (1); mosaic variegated aneuploidy syndrome (7); Galloway-Mowat syndrome (10); microcephaly, growth deficiency, seizures, and brain malformations (1); neurodevelopmental disorder with microcephaly, cataracts, and renal abnormalities (1); intellectual developmental disorder with abnormal behavior, microcephaly, and short stature (1); complex cortical dysplasia with other brain malformations 15 (1); microcephaly-micromelia syndrome (1); Stromme syndrome (1); infantile cerebral and cerebellar atrophy with postnatal progressive microcephaly (1); Kaufman oculocerebrofacial syndrome (1); Cohen syndrome (3); cleft palate, cardiac defects, and intellectual disability (1); syndromic microphthalmia 13 (1); linear skin defects with multiple congenital anomalies 2 (1); CK syndrome (1); Filippi syndrome (1); lissencephaly 3 (9); lissencephaly 4 (1); lissencephaly 6 (1); Microcephalic Osteodysplastic Primordial Dwarfism (2); Microcephaly and Chorioretinopathy (3); Microcephaly, Growth Restriction, and Increased Sister Chromatid Exchange (3)
Evidence codes: IAGP association of genotype and phenotype; IEA electronic annotation; IMP mutant phenotype

Associated genes (43):
- PUS7 (pseudouridine synthase 7): implicated via orthology, IEA based on PUS7 (Sce)
- ETNK1 (ethanolamine kinase 1): implicated via orthology, IEA based on CKI1 (Sce)
- CHKA (choline kinase alpha): implicated via orthology, IEA based on CKI1 (Sce)
- CIT (citron rho-interacting serine/threonine kinase): implicated via orthology, IEA based on Cit (Rno)
- CDK5RAP2 (CDK5 regulatory subunit associated protein 2): implicated, IAGP PMID:26436113 | implicated via orthology, IEA based on Cdk5rap2 (Mmu), cnn (Dme)
- MAPKBP1 (mitogen-activated protein kinase binding protein 1): implicated via orthology, IEA based on Wdr62 (Dme)
- COPB2 (coat protein complex I subunit beta 2): implicated via orthology, IEA based on Copb2 (Mmu)
- CPAP (centrosome assembly and centriole elongation protein): implicated via orthology, IEA based on Sas-4 (Dme)
- MFSD2A (MFSD2 lysolipid transporter A, lysophospholipid): implicated via orthology, IEA based on mfsd2aa (Dre)
- ASPM (assembly factor for spindle microtubules): implicated via orthology, IEA based on Aspm (Mmu), asp (Dme), aspm (Dre), aspm-1 (Cel)
- IGF1 (insulin like growth factor 1): implicated, IMP PMID:20668042
- MAD1L1 (mitotic arrest deficient 1 like 1): implicated via orthology, IEA based on Mad1 (Dme)
- DIAPH3 (diaphanous related formin 3): implicated via orthology, IEA based on dia (Dme)
- MCPH1 (microcephalin 1): implicated, IAGP PMID:12046007 | implicated via orthology, IEA based on MCPH1 (Dme), Mcph1 (Mmu)
- MAD2L1 (mitotic arrest deficient 2 like 1): implicated via orthology, IEA based on mad2 (Dme)
- AUTS2 (activator of transcription and developmental regulator AUTS2): implicated via orthology, IEA based on auts2a (Dre)
- FAM20C (FAM20C golgi associated secretory pathway kinase): implicated, IAGP PMID:17924334; IAGP
- EFTUD2 (elongation factor Tu GTP binding domain containing 2): implicated, IAGP PMID:24470203
- TRMT10A (tRNA methyltransferase 10A): implicated via orthology, IEA based on TRM10 (Sce) | implicated, IAGP
- EXOSC1 (exosome component 1): implicated via orthology, IEA based on CSL4 (Sce)
- ANKLE2 (ankyrin repeat and LEM domain containing 2): implicated via orthology, IEA based on Ankle2 (Dme)
- STIL (STIL centriolar assembly protein): implicated via orthology, IEA based on stil (Dre)
- PPIL1 (peptidylprolyl isomerase like 1): implicated via orthology, IEA based on Ppil1 (Mmu)
- ETNK2 (ethanolamine kinase 2): implicated via orthology, IEA based on CKI1 (Sce)
- NSD1 (nuclear receptor binding SET domain protein 1): implicated, IAGP PMID:23599694
- DNA2 (DNA replication helicase/nuclease 2): implicated via orthology, IEA based on DNA2 (Sce)
- AARS1 (alanyl-tRNA synthetase 1): implicated via orthology, IEA based on ALA1 (Sce)
- EXOC7 (exocyst complex component 7): implicated via orthology, IEA based on exoc7 (Dre)
- WDR81 (WD repeat domain 81): implicated via orthology, IEA based on Wdr81 (Dme)
- CARS1 (cysteinyl-tRNA synthetase 1): implicated, IAGP | implicated via orthology, IEA based on CRS1 (Sce)
- DIAPH1 (diaphanous related formin 1): implicated via orthology, IEA based on dia (Dme)
- ODF2 (outer dense fiber of sperm tails 2): implicated via orthology, IEA based on odf2a (Dre)
- AARS2 (alanyl-tRNA synthetase 2, mitochondrial): implicated via orthology, IEA based on ALA1 (Sce)
- DIAPH2 (diaphanous related formin 2): implicated via orthology, IEA based on dia (Dme)
- PSMB1 (proteasome 20S subunit beta 1): implicated via orthology, IEA based on psmb1 (Dre) | implicated, IAGP
- KIF20B (kinesin family member 20B): implicated via orthology, IEA based on Kif20b (Mmu)
- KATNB1 (katanin regulatory subunit B1): implicated via orthology, IEA based on kat80 (Dme)
- SLC25A19 (solute carrier family 25 member 19): implicated, IAGP PMID:12185364
- DHX37 (DEAH-box helicase 37): implicated via orthology, IEA based on ECM16 (Sce)
- TUBA1A (tubulin alpha 1a): implicated, IAGP PMID:18728072
- CHKB (choline kinase beta): implicated via orthology, IEA based on CKI1 (Sce)
- WDR62 (WD repeat domain 62): implicated via orthology, IEA based on Wdr62 (Dme), wdr62 (Dre)
- TUBB (tubulin beta class I): implicated via orthology, IEA based on Tubb5 (Mmu)

Associated genes: implicated, IAGP (30):
PLAA, PLEKHG2, TTI1, RAD50, KCNA4, WARS1, PPP1R15B, ADARB1, PRUNE1, MSMO1, ESCO2, CTU2, NDE1, CCDC32, MANF, CENPT, STAMBP, ASNS, SPOP, DYNC1I2, NARS1, RTTN, ATP1A2, DNMT3A, COPB1,
DOHH, EIF5A, XRCC4, SMPD4, DTYMK

Shown not to apply (1):
- MCPH1 : not implicated, IAGP PMID:19267414

Further genes annotated to more specific terms (107):
NHEJ1 DONSON TUBGCP6 YRDC RAB18 RPL10 CSNK1E WDR73 PHGDH SMC5 TUBGCP4 CEP135 EIF2S3 EIF2S3B RRP7A KAT6A MYCN VPS13A CKAP2L NCAPD2 TUBA8 NANS RBBP8 RNU4ATAC NUP133
RPL10L BLM GON7 TUBA1C CSNK1D TUBAL3 CENPF PLK4 CENATAC TUBA1B OSGEP CENPE NSMCE2 COX7B TUBA3D TPRKB GTF3C3 CSNK1A1 CEP152 WLS UBE3B TUBA4A RAB3GAP1 ATR SARS1
TRIP13 TUBA3C CASK BUB1B LAGE3 COL4A1 WDFY4 IER3IP1 MEIS2 CDK6 PNKP PDCD6IP RRP7BP BUB1 LMNB1 WDFY3 RAB3GAP2 KIF11 KIF14 PTPMT1 TUBA3E GON4L NUP37 PHC1 LMNB2
NSDHL NUP107 OCLN CSNK1A1L NCAPH KNL1 GEMIN4 WDR4 YIPF5 ZEB2 MED17 ZNF335 VPS13C SLC9A6 SLF2 SLC1A4 CDK4 PSAT1 NCAPD3 PCNT TPTEP2-CSNK1E CEP57 TRAPPC14 TP53RK TBC1D20
FLVCR1 HMGB3 VPS13B COL4A2 SASS6 TUBGCP2 TMX2
